Organism: Schizosaccharomyces pombe
Source: Gene Ontology annotations
Aspect: biological process
Evidence codes: IBA biological aspect of ancestor

Genes annotated directly (2):
- atg7 (activating enzyme Atg7p): involved in, IBA
- atg10 (autophagy C terminal domain family protein): involved in, IBA

Further genes annotated to more specific terms (97):
- dbl4 (ubiquitin-protein ligase)
- uba42 (thiosulfate sulfurtransferase)
- apc2 (anaphase-promoting complex cullin family subunit Apc2)
- ctu2 (cytosolic thiouridylase subunit Ctu2)
- doa10 (ubiquitin ligase Doa10)
- ubi1 (ubiquitin-60S ribosomal protein L40 fusion protein)
- uba2 (SUMO E1-like activator enzyme Uba2)
- SPOM_SPAC16E8.13 (ubiquitin-protein ligase E3)
- ubc1 (ubiquitin conjugating enzyme Ubc1)
- nse2 (Smc5-6 complex non-SMC SUMO ligase subunit Nse2)
- cut4 (anaphase-promoting complex platform subcomplex scaffold subunit Apc1)
- dsc1 (ubiquitin-protein ligase E3)
- SPOM_SPBC32F12.07C (MARCH family ubiquitin-protein ligase E3)
- ned8 (ubiquitin-like protein modifier for cullin Ned8)
- cul3 (cullin 3)
- pof13 (F-box protein Pof13)
- dsc2 (Dsc E3 ligase complex subunit Dsc2)
- hrd1 (synviolin family ubiquitin-protein ligase Hrd1)
- urm1 (ubiquitin-like protein modifier Urm1)
- ubc8 (ubiquitin conjugating enzyme Ubc8)
- mpe1 (RBBP6 family ubiquitin-protein ligase E3)
- uba3 (NEDD8-activating enzyme uba3)
- cut23 (anaphase-promoting complex TPR lobe subcomplex subunit Apc8)
- ddb1 (protein Ddb1)
- gid2 (ubiquitin-protein ligase E3)
- ubc7 (ubiquitin-conjugating enzyme Ubc7)
- dsc4 (DSC E3 ubiquitin ligase complex subunit Dsc4)
- ufd2 (ubiquitin-protein ligase E4)
- pub2 (HECT-type ubiquitin-protein ligase E3 Pub2)
- brl2 (histone H2B-K119 ubiquitin ligase complex (HULC) subunit, ubiquitin-protein ligase E3 Brl2)
- ubi3 (ubiquitin-40S ribosomal protein S31 fusion protein)
- ctu1 (cytosolic thiouridylase subunit Ctu1)
- ubc4 (ubiquitin-conjugating enzyme Ubc4)
- nuc2 (anaphase-promoting complex TPR lobe subcomplex subunit Apc3)
- rfp2 (SUMO-targeted ubiquitin-protein ligase subunit Rfp2)
- apc11 (anaphase-promoting complex ubiquitin -protein ligase E3 subunit Apc11)
- ubc15 (ubiquitin-conjugating enzyme Ubc15)
- pex12 (ubiquitin-protein ligase E3)
- pli1 (SUMO E3 ligase Pli1)
- itt1 (ubiquitin-protein ligase E3)
- prp19 (E3 ubiquitin-protein ligase PRP19)
- ubc16 (ubiquitin conjugating enzyme Ubc16)
- wss2 (ubiquitin/metalloprotease fusion protein)
- ubc13 (ubiquitin-conjugating enzyme Ubc13)
- pub1 (HECT-type ubiquitin-protein ligase E3 Pub1)
- rhp6 (ubiquitin-conjugating enzyme E2 2)
- rfp1 (SUMO-targeted ubiquitin-protein ligase subunit Rfp1)
- mms2 (ubiquitin-conjugating enzyme Mms2)
- ubi5 (ubiquitin-40S ribosomal protein S31 fusion protein)
- SPOM_SPAC12B10.01C (ubiquitin-protein ligase E3)
- irc20 (ATP-dependent DNA helicase)
- pas4 (peroxin pas4)
- apc5 (anaphase-promoting complex platform subcomplex scaffold TPR subunit Apc5)
- cyp8 (cyclophilin family peptidyl-prolyl cis-trans isomerase Cyp8)
- ubc11 (ubiquitin-conjugating enzyme E2-C Ubc11)
- cdt2 (WD repeat protein Cdt2)
- rbx1 (SCF ubiquitin ligase complex subunit Rbx1)
- slx8 (SUMO-targeted ubiquitin-protein ligase E3 Slx8)
- uba1 (ubiquitin-activating enzyme E1)
- ptr1 (E3 ubiquitin-protein ligase)
- cps3 (zinc finger protein Cps3)
- hus5 (small ubiquitin-like modifier-conjugating enzyme Hus5)
- hel2 (ubiquitin-protein ligase E3)
- SPOM_SPAC2F3.16 (ubiquitin-protein ligase E3)
- pib1 (ubiquitin-protein ligase E/phosphatidylinositol(3)-phosphate binding protein)
- rad31 (E1 ubiquitin-activating protein Rad31)
- ubr11 (ubiquitin-protein ligase E3 Ubr11)
- pof15 (F-box protein)
- pmt3 (small ubiquitin-like modifier pmt3)
- btb2 (BTB/POZ family ubiquitin-type ligase substrate adaptor Btb2)
- cul4 (CLRC complex subunit, cullin 4)
- ubi4 (ubiquitin)
- rkr1 (ubiquitin-protein ligase E3)
- mug30 (ubiquitin-protein ligase E3)
- knd1 (cullin-associated NEDD8-dissociated protein 1)
- hul5 (ubiquitin-protein ligase E3)
- cut9 (anaphase-promoting complex TPR lobe subcomplex subunit Cut9/Apc6)
- cul1 (cullin 1)
- btb3 (ubiquitin ligase Btb3)
- ubc6 (ubiquitin conjugating enzyme Ubc6)
- pub3 (HECT-type ubiquitin-protein ligase Pub3)
- dsc3 (protein dsc3)
- ubi2 (ubiquitin-60S ribosomal protein L40 fusion protein)
- rhp18 (postreplication repair E3 ubiquitin-protein ligase)
- fbh1 (DNA helicase I, ubiquitin ligase F-box adaptor Fbh1)
- ubc12 (NEDD8-conjugating enzyme Ubc12)
- brl1 (histone H2B-K119 ubiquitin ligase complex (HULC) subunit, ubiquitin-protein ligase E3 Brl1)
- uba5 (NEDD8-activating enzyme uba5)
- ipa1 (mRNA processing protein)
- cut20 (anaphase-promoting complex platform subcomplex scaffold WD repeat subunit Apc4/Cut20)
- SPOM_SPCC1739.01 (zf-CCCH type zinc finger protein)
- ckn1 (DNA repair ERCC8 family protein ckn1)
- ubc14 (ubiquitin conjugating enzyme Ubc14)
- ubr1 (N-end-recognizing protein, UBR ubiquitin-protein ligase E3 Ubr1)
- gid9 (ubiquitin ligase complex subunit)
- rad8 (ATP-dependent chromatin remodeller/ubiquitin-protein ligase E3 Rad8)
- btb1 (BTB/POZ family ubiquitin-type ligase substrate adaptor Btb1)

GO term: protein modification by small protein conjugation
A protein modification process in which one or more groups of a small protein, such as ubiquitin or a ubiquitin-like protein, are covalently attached to a target protein.
Identifier: GO:0032446
Parent terms: is a protein modification by small protein conjugation or removal
Child terms with annotated genes: protein ubiquitination (82); protein sumoylation (7); protein urmylation (4); protein neddylation (5)
